Lenegre disease
Homo sapiens, Enrichr library Rare Diseases AutoRIF Gene Lists

Set type: genes associated with a disease
Resource: https://amp.pharm.mssm.edu/geneshot/

Genes (13):
- CCS (copper chaperone for superoxide dismutase)
- DAO (D-amino acid oxidase)
- KCNE1 (potassium voltage-gated channel subfamily E regulatory subunit 1)
- KCNJ2 (potassium inwardly rectifying channel subfamily J member 2)
- KCNQ1 (potassium voltage-gated channel subfamily Q member 1)
- MAL (mal, T cell differentiation protein (MAL blood group))
- MEN1 (menin 1)
- NAV1 (neuron navigator 1)
- RYR1 (ryanodine receptor 1)
- RYR2 (ryanodine receptor 2)
- RYR3 (ryanodine receptor 3)
- SCD (stearoyl-CoA desaturase)
- SCN5A (sodium voltage-gated channel alpha subunit 5)
